Sphingolipid metabolism in senescence
Homo sapiens, Harmonizome dataset WikiPathways Pathways 2024

Link: https://www.wikipathways.org/pathways/WP5121.html
Set type: pathway
Association: protein-pathway associations from curated pathways
Measurement: association by literature curation

Genes (28):
KDSR, TERT, S1PR5, MTOR, CDK2, SGMS2, MAPK1, RB1, E2F1, CERS2, DEGS1, RPP38, SGPP1, SPHK1, SPTLC1, GLB1, ASAH1, CDKN1A, UGCG, SMPD3, PRKCA, CERS4, S1PR1, PLCB1, PRKCB,
CDK4, S1PR2, GBA1
